Organism: Homo sapiens
Source: Enrichr library Rummagene kinases
Set type: gene sets mined from supplementary tables of open-access papers
Resource: https://rummagene.com/

Genes (291):
SYMPK, LTBP4, IRF2BP1, PSG3, MARK4, ZNF383, ZNF575, LGALS7, KDELR1, PPM1N, SULT2A1, NKPD1, EIF3K, PNMA8B, ZNF260, PSMC4, ZNF180, IFNL3, CEACAM5, ZNF235, RPS16, ERF, TMEM91, CCDC61, FKRP,
SMG9, NAPA, CAPN12, ZNF90, TTC9B, APOC2, CXCL17, HIPK4, HNRNPL, MED29, DACT3, C5AR2, DHX34, PTGIR, OPA3, BCL3, CD177, TEX101, ZNF726, TMEM145, LMTK3, DPF1, STRN4, SELENOV, COX7A1,
CYP2B6, NECTIN2, RINL, IGSF23, IFNL1, SLC1A5, DYRK1B, ZNF382, ZNF541, ARHGAP35, LYPD5, ERCC1, RASGRP4, ZNF566, NOP53, RSPH6A, ZNF221, GRIK5, HIF3A, ZFP82, EID2B, TMEM160, CYP2F1, PLEKHG2, SHKBP1,
SPTBN4, CNFN, ZNF607, LIPE, ZNF428, QPCTL, PSG9, CATSPERG, APOE, ZNF790, PRR19, ZNF296, GRWD1, APOC1, PSG1, GGN, CABP5, CCDC8, TIMM50, SPRED3, BICRA, SYCN, CAPNS1, LYPD4, EHD2,
NFKBIB, CYP2A13, RELB, ZNF585A, ERCC2, PRX, CEACAM4, IGFL3, ZNF574, ZFP36, SUPT5H, ZNF718, ODAD1, PSG4, ZNF708, LGALS7B, POU2F2, BSPH1, GEMIN7, ZNF284, IGFL4, FCGBP, ACTN4, CEACAM6, CCDC97,
PNMA8A, NANOS2, FOXA3, ACP7, SERTAD1, FOSB, EXOC3L2, WDR62, PLA2G4C, B3GNT8, CKM, BBC3, PGLYRP1, ZNF45, ZNF880, CYP2A6, RPS19, ZNF112, GMFG, CEACAM16, CEACAM19, SLC8A2, MEIS3P1, ZNF117, DEDD2,
BCAM, ZFP14, TBCB, APOC4, CALM3, POLR2I, KCNK6, DMWD, LGALS4, WDR87, ZNF490, BLVRB, DMAC2, CLIP3, MAP4K1, CYTH2, AKT2, ZNF732, GSK3A, ZNF146, ZNF716, BLOC1S3, SERTAD3, XRCC1, GNG8,
IRGQ, SIX5, FBL, EMP3, ZNF728, SYNGR4, CEACAM7, LRFN1, AP2S1, YIF1B, TRAPPC6A, PHLDB3, TGFB1, HNRNPUL1, POLR1G, PLD3, PSG7, RYR1, DLL3, VASP, ITPKC, SNRPA, EID2, MEIS3P2, SIPA1L3,
ZNF420, NPAS1, CEACAM20, ZFP30, CD79A, SIRT2, PSG8, SARS2, PSG6, BCKDHA, CLASRP, CBLC, GRIN2D, EGLN2, COQ8B, KLC3, CYP2F2P, KCNJ14, FBXO17, LYPD3, PSMD8, PPP1R14A, RAB4B, ZNF780B, MYPOP,
CCDC9, CEACAM1, TOMM40, MAP3K10, CADM4, PPP5C, ZNF569, ATP1A3, AXL, ZNF526, RTN2, CIC, INAFM1, ARHGEF1, PPP1R13L, ETHE1, ZC3H4, ZNF585B, MEIS3, CYP2A7, TMEM143, LIG1, CLPTM1, KCNN4, PAFAH1B3,
SAE1, EXOSC5, FBXO46, PAF1, SAMD4B, MEGF8, SNRPD2, MRPS12, PLAUR, CRX, ERICH4, EML2, NCCRP1, IGFL2, DMRTC2, GIPR, IFNL2, CEACAM3, C5AR1, ECH1, DMPK, FBXO27, MIA, KPTN, RABAC1,
SPINT2, NUMBL, GPR4, PAK4, NOVA2, TSLIG3C, B9D2, IRGC, ZNF595, CEACAM21, SELENOW, PVR, PRKD2, CYP2S1, PPP1R37, ZNF780A

Gene set: PMC5189935-pmed.1002201.s013.xlsx-HR HER2- Deletion-19Q13 2 ERBB2
Study: PMC5189935
